Monophyllus plethodon: curated Gene Ontology annotations
Source: UniProt-GOA
Evidence codes: ISS sequence or structural similarity

mitochondrial inner membrane (cellular component, GO:0005743)
- MT-CYB (Cytochrome b): located in, ISS
